Cell type: Rpc a, Retina
Species: Danio rerio
Database: singleCellBase
Papers: Different lineage contexts direct common pro-neural factors to specify distinct retinal cell subtypes
Tissue: Retina

Markers, PMID 32699896 (3):
her12, id1, hes1
